Thin Retina Outer Plexiform Layer MP:0008519
Mus musculus, Enrichr library MGI Mammalian Phenotype Level 4 2024

Set type: genes associated with a phenotype
Resource: http://www.informatics.jax.org/

Genes (26):
Gja10, Lpcat1, Prph2, Cacna1f, Ncam1, Epor, Asic3, Aifm1, Prom1, Pde6b, Large1, Cacna2d4, Crx, Atoh7, Irf3, Uchl3, Cabp4, Erc2, Lrp5, Cwc27, Syne2, Trpm1, Trim2, Taco1, Nphp1,
Rho
